# GO0006929 substrate dependent cell migration

Organism: Mus musculus
Source: miEAA, miRWalk GO mature

microRNAs (4):
mmu-miR-150-5p, mmu-miR-26a-5p, mmu-miR-31-5p, mmu-miR-34b-5p
